Organism: Rattus norvegicus
Source: miEAA, miRWalk GO mature

microRNAs (1):
rno-miR-1-3p

microRNA set: GO0043274 phospholipase binding
